# decreased ribosomal protein level

Organism: Schizosaccharomyces pombe
Source: PomBase single-locus phenotype annotations

A cell phenotype observed in the vegetative growth phase of the life cycle in which the amount on one or more ribosomal proteins measured in a cell is lower than normal.

Genes whose perturbation gives this phenotype (3):
- spa2 (GTPase-activating protein): spa2(1-360) (partial_amino_acid_deletion, Not assayed or wild type, microscopy) PMID:40931936
- rpb7 (DNA-directed RNA polymerase II subunit Rpb7): rpb7+ (wild_type, Knockdown, Other) PMID:30862564
- rpb4 (DNA-directed RNA polymerase II subunit Rpb4): rpb4+ (wild_type, Knockdown, Other) PMID:30862564

Identifier: FYPO:0006944
Synonyms: decreased cellular ribosomal protein level; decreased ribosomal protein level during vegetative growth; reduced ribosomal protein level
Parent terms: is a decreased protein level during vegetative growth
